AML193
Homo sapiens, Harmonizome dataset Achilles Cell Line Gene Essentiality Profiles

Set type: cell line
Association: gene-cell line associations by sensitivity of cell line to gene knockdown
Measurement: relative cell proliferation

Increased fitness (237):
GABPB1, SUMO2, OR13A1, SUZ12, ATXN10, H2AC17, GDF11, RHBDD3, SPI1, GPA33, UBE2I, BBOX1, EGFL7, ZNF721, RAC3, PTPN6, ZNF77, PON2, H2AC15, FGF12, RAB9A, CD109, MSL2, MAB21L2, KRAS,
PTGS2, CPM, P2RY8, CTSB, ART5, GATAD1, ATPAF2, SLC9A2, FOXR1, PDP1, CD84, TANK, ST6GALNAC4, TAS2R20, STX17, KLHL4, PI4KAP2, SARS1, BTG2, NINJ2, RAX2, PPM1G, UBA2, COQ8A, PHF1,
AGPS, MIB1, RNF138, SLC16A7, NFE2L2, HECTD2, FZD4, RAPH1, CD1C, NAA20, ZNF554, SLC29A3, DLX1, DMRT3, ARAP1, WNT2B, HECTD1, UBE2D3, MIB2, C11orf24, KHDRBS1, SOX7, TMEM130, H2BC5, EVPL,
ADAMTS13, HTR6, OR5M1, NSMCE1, MTMR12, KRT28, TULP3, FNDC3B, ZNF773, ADGRD1, SALL1, LILRB1, CHEK1, KRT5, SPSB1, MYF6, CRX, AGAP3, CTSG, ZNF84, CD36, SATL1, TIMM50, BRI3, ZNF454,
RBX1, PPP2CA, ACACB, DAG1, FGF21, THAP12, FCRLA, SLC26A2, SLC17A5, ELOC, BOK, SLC35B1, ZNF738, ZNF584, CBX6, DEFB1, SAE1, TSN, PITPNM1, PHACTR4, CTRL, TAS2R31, NUMBL, DRP2, HLA-E,
NUP107, SHOX2, SLC17A2, ATP6V1B2, ALG8, CD96, RAB10, LILRA4, TBX4, POU2F2, AGFG1, PRKCQ, H2AB2, SRPRA, NRIP1, RAB11FIP3, NPTXR, DSTYK, POLR1F, CLDN8, SIX6, DOCK2, UBL7, TRPM3, OXSM,
VAPA, NKX2-2, OSGEP, LANCL1, HRH2, ATP6V0D2, PECAM1, ENAH, CALML4, MYCBP2, BAG6, ICAM5, HSPA4, GPSM1, SET, IGF1R, ECE1, SLU7, OGFOD2, HYAL1, LHX8, GREB1, BRIP1, CHEK2P2, GLIS1,
MPPE1, AHR, CYP11A1, SLC26A1, SCN2A, FBXW4P1, NDUFA1, GTF3A, ARHGAP29, PSMB7, TBL3, TRIM17, DNAI7, PPT1, MKX, CIB3, PTGES3, MRGPRD, RAP2A, DGKB, CPPED1, EIF2B3, USP30, PRODH, PSMB2,
EIF2B4, ZZEF1, PAX4, SLC45A2, H2AC4, C4BPB, MAP2K3, STK35, VHL, CDC40, PRMT6, KAT5, TRIM68, ZFAND3, NID1, PTH2R, SLC41A1, ZNF211, ACCS, IGFBP1, SLC12A5, PRSS30P, OR52W1, CYB561, SLITRK5,
CYP51A1, TNFSF14, ZNF329, MAP2, ELAVL2, LYAR, SNRNP70, LYN, SPATS2L, ZNF234, RABGGTA, AKAP8

Decreased fitness (231):
S1PR2 MCM6 BACH1 SLC34A2 SPATA8 H4C5 ZBTB40 F3 DMAP1 SUB1 RPS6KA4 CDK11B KRT85 IRF2BP2 CDK19 CCNT1 NME1 KCTD7 HS3ST5 AURKB WFIKKN2 GAPDHS PPARGC1B MED9 TFCP2L1
SENP8 ZNF12 CBFB SLC25A40 METAP1 SP7 LOXL4 METTL4 TTK CCDC12 ERP44 SMARCA5 SNRPD2 AKR1E2 BIRC5 NCR1 TGFBR2 POLR2J4 ANGPT2 LEO1 STAT5A UBE2E3 DNM2 GBX2 RPL31
CD81 MAPKBP1 IFNGR1 BCHE SMAD9 LILRP2 POC1B-GALNT4 PQBP1 KCNJ2 EMX1 RNF25 POLR2C ITPK1 BCL2 NEFL PAF1 SEPTIN3 APPBP2 NEB LIG1 ELMO2 AUP1 OR10R2 NAALAD2 ZNF107
MMP14 USP34 MYO18A HNRNPC TWNK ZNF845 CAD ANP32B CSTB NIT1 FGF22 HSD11B2 CAB39 F2RL1 NCAPD2 MTMR1 PLXNA3 MMP26 TATDN2 IDH3G CCND3 TRIM48 CDC7 TCOF1 CLK2P1
SEMA7A SMG6 CLK2 AFG3L1P SMU1 UBB CCNG1 CHRNB2 MCM5 MYBL2 PRDM12 TMOD4 IL17RE NEUROG2 DRAP1 TUBB MON1B TNPO2 ELAC1 PMVK LYPLAL1 ST7 PTPN12 TENT4A DHX58
ERH GNGT2 SRY RAPSN RYK TPST2 TOP1 ZNF468 HNMT CDK13 TRPC3 ZSCAN5A AP1S2 NRAS ACAT1 SF3B2 TOM1 STYX STARD8 DPEP2 TAF2 IFNK CHRD USP9X AHCY
GPR32 WDR54 EHBP1 GLS OVOL1 TRPV6 STX1B PTPN7 PGAP1 DDX49 CNOT4 BMP7 USP13 MICU1 LOC441528 GIPR PFN1 SRD5A1 YWHAB NEDD4 HESX1 ARHGEF4 USP37 AKT3 DDX50
PRKAA1 COPZ1 U2AF1L4 SFPQ UBC MGP TACC3 LAMP1 MEX3B PGAM1 KCTD8 MMP19 ZNF665 IRAG2 CELA1 AIF1L VPS37A IFNA7 SENP5 NEK5 CTSA EMSY SFXN1 MCTP2 KDM1A
IP6K3 ANKFY1 IMMP1L ZNF775 TRIP11 IL1RAPL2 DNAJB12 USP10 RPS6KC1 SLC10A1 CDK2 ZNF525 CASP14 HNF4G RHOQ GDF10 RIOK1 H1-2 MDK CBS NRG1 PDHA1 ETV7 DNAJC12 SRI
SKAP1 PON1 ZNF275 CSNK1G3 CHUK POLR2J
